Organism: Homo sapiens
Source: Human Phenotype Ontology gene annotations

Genes with this phenotype in their diseases (2):
- AMN (amnion associated transmembrane protein): Imerslund-Gräsbeck syndrome (ORPHA:35858, frequent)
- CUBN (cubilin): Imerslund-Gräsbeck syndrome (ORPHA:35858, frequent)

Phenotype: Oval macrocytosis
Enlarged, oval-shaped erythrocytes (red blood cells).
Identifier: HP:0032566
Parent terms: is a Poikilocytosis
